Disease: Cardiovascular Diseases
Species: Homo sapiens
Database: Comparative Toxicogenomics Database
Identifier: MESH:D002318

Marker or mechanism genes (37):
- NPPB (natriuretic peptide B): PMID 19220183
- MPO (myeloperoxidase): PMID 19326902
- IL17A (interleukin 17A): PMID 29114965
- EDN1 (endothelin 1): PMID 16332659
- ALB (albumin): PMID 8431628
- GRK5 (G protein-coupled receptor kinase 5): PMID 26032411
- SELE (selectin E): PMID 16332659, 16544732
- ICAM1 (intercellular adhesion molecule 1): PMID 16332659, 25575156
- NOS3 (nitric oxide synthase 3): PMID 12947532, 20610621
- LPL (lipoprotein lipase): PMID 16544732
- MTHFR (methylenetetrahydrofolate reductase): PMID 16958597, 25050994
- VCAM1 (vascular cell adhesion molecule 1): PMID 16332659, 25575156
- SLC12A2 (solute carrier family 12 member 2): PMID 15135928
- AGT (angiotensinogen): PMID 16544732
- PON1 (paraoxonase 1): PMID 15169886, 19152805
- HP (haptoglobin): PMID 19769483
- TNNT2 (troponin T2, cardiac type): PMID 14761428
- CXCL10 (C-X-C motif chemokine ligand 10): PMID 29114965
- APOB (apolipoprotein B): PMID 16544732, 17002798
- CBS (cystathionine beta-synthase): PMID 16791140
- LPA (lipoprotein(a)): PMID 18775538
- CETP (cholesteryl ester transfer protein): PMID 16544732
- CST3 (cystatin C): PMID 21356263
- VWF (von Willebrand factor): PMID 16332659
- CRP (C-reactive protein): PMID 12876635, 16332659, 29114965
- GRK2 (G protein-coupled receptor kinase 2): PMID 26032411
- ACE (angiotensin I converting enzyme): PMID 11498459, 14657821, 16544732
- SORT1 (sortilin 1): PMID 25805502
- CCL2 (C-C motif chemokine ligand 2): PMID 16332659
- GPX1 (glutathione peroxidase 1): PMID 14573732
- PON2 (paraoxonase 2): PMID 19152805
- APOC3 (apolipoprotein C3): PMID 16544732
- NPY (neuropeptide Y): PMID 9812770
- CYP2C19 (cytochrome P450 family 2 subfamily C member 19): PMID 20978260
- ADRB1 (adrenoceptor beta 1): PMID 11436944
- IL1RN (interleukin 1 receptor antagonist): PMID 29114965
- APOE (apolipoprotein E): PMID 16544732

Therapeutic target genes (3):
- GH1 (growth hormone 1): PMID 17324600
- PON1 (paraoxonase 1): PMID 15169886, 19152805
- PTGS2 (prostaglandin-endoperoxide synthase 2): PMID 17518513
